Organism: Mus musculus
Source: miEAA, miRBase Seed family mature

microRNAs (1):
mmu-miR-6962-3p

microRNA set: AUCUGCC
